Organism: Rattus norvegicus
Source: Alliance of Genome Resources disease annotations
Evidence codes: IEA electronic annotation

Associated genes (1):
- Kcnj5 (potassium inwardly-rectifying channel, subfamily J, member 5): implicated via orthology, IEA based on KCNJ5 (Hsa)

Disease: familial hyperaldosteronism III
A familial hyperaldosteronism characterized by hypertension secondary to massive adrenal mineralocorticoid production that has material basis in heterozygous mutation in the KCNJ5 gene on chromosome 11q24.
Identifier: DOID:0061248
Synonyms: familial hyperaldosteronism type 3; Familial Hyperaldosteronism, Type III; FH3; FH III; HALD3
Parent terms: is a autosomal dominant disease; is a familial hyperaldosteronism
